# positive regulation of pyrimidine-containing compound salvage

Organism: Candidozyma auris
Source: Gene Ontology annotations
Aspect: biological process
Evidence codes: IEA electronic annotation

Any process that activates or increases the frequency, rate or extent of pyrimidine-containing compound salvage.

Genes annotated directly (1):
- B9J08_000805: acts upstream of or within, IEA

Identifier: GO:1903931
Synonyms: up regulation of pyrimidine-containing compound salvage; up-regulation of pyrimidine-containing compound salvage; upregulation of pyrimidine-containing compound salvage
Parent terms: is a positive regulation of biosynthetic process; is a regulation of pyrimidine-containing compound salvage
Regulates: positively regulates pyrimidine-containing compound salvage
